# PMC6921227-mmc3.docx-1-Class3 UP

Organism: Homo sapiens
Source: Enrichr library Rummagene signatures
Set type: gene sets mined from supplementary tables of open-access papers
Resource: https://rummagene.com/

Labelled up (177):
ADH1B, PM20D1, PRSS1, TOP2A, BUB1, MCM3, KIF2C, PTTG3P, TRIP13, SAPCD2, CDCA5, PSG3, CDKN2A, CEACAM1, LAPTM4B, APOBEC3D, RASSF2, GSTA5, KIF20A, DSC2, KCNG1, MCM10, MCM2, H1-2, CTSL,
STMN1, MESP1, CCNA2, CLDN3, EPCAM, MAD2L1, GSTA3, CEACAM7, RASL11B, APOBEC3H, PHGDH, PRSS2, MCM4, AUNIP, CENPA, CRH, KDELR3, CEACAM6, PSG7, PRC1, ASPM, TMPRSS2, NMB, IDH1, AMACR,
NETO2, SQLE, UBE2T, PYCR1, PTTG2, PRSS3P2, CEACAM5, OIP5, TPX2, MYB, TTK, DONSON, PRSS3, PSG4, CBX2, SEMA5A, TYMS, HMGB2, HMOX1, DBI, GDPD3, INSIG1, FOXM1, IGSF9, CENPW,
AURKB, GABBR2, UHRF1, RAD51AP1, CELSR3, ATAD2, FEN1, ANLN, TMEM14A, SPTSSB, PCNA, TROAP, RARRES1, HMGCS1, CDCA7, PCLAF, UPK2, CDKN3, TUBB, CENPE, IMPA2, CDCA3, MLLT11, CDC20, CYP1A1,
PBK, PAQR4, CHEK1, RFC4, ANXA9, MTHFD2, ADH1A, TUBB3, CENPF, APOBEC3F, SH3GL2, TMEM238, PIMREG, PSG6, GRHL3, SLC9A2, UBE2C, NUSAP1, AMOT, CCNB1, PTTG1, COCH, GGH, HMMR, TK1,
POLQ, PGD, SCNN1G, CTSV, CA2, PSG8, TAGLN2, MGST1, KIF11, CKS2, MARCKSL1, MAN1C1, CEP55, RNFT2, E2F2, SPRR1A, SCIN, KRT20, ACAA2, PSG1, CD24, KIF15, GSTA1, APOBEC3G, CDT1,
DHCR24, SLC29A4, TSPAN13, ASF1B, CKS1B, CDCA8, MAL2, CNGA1, SLC30A2, MELK, CD2AP, SLC51A, NMU, CDC45, SBK1, FADS1, CCNB2, SPRR3, PSG9, ADH1C, TACC3, GSTA2, TUBB2B, APOBEC3B, IL17D,
GCLM, TMEM97

Study: PMC6921227
